# ceacam6

Organism: Homo sapiens
Source: Harmonizome dataset GeneRIF Biological Term Annotations
Set type: biological term
Association: gene-biological term associations from literature-supported statements describing functions of genes
Measurement: association by literature curation

carcinoembryonic antigen-related cell adhesion molecule 6 (non-specific cross reacting antigen). This gene encodes a protein that belongs to the carcinoembryonic antigen (CEA) family whose members are glycosyl phosphatidyl inositol (GPI) anchored cell surface glycoproteins. Members of this family play a role in cell adhesion and are widely used as tumor markers in serum immunoassay determinations of carcinoma. This gene affects the sensitivity of tumor cells to adenovirus infection. The protein encoded by this gene acts as a receptor for adherent-invasive E. coli adhesion to the surface of ileal epithelial cells in patients with Crohn's disease. This gene is clustered with genes and pseudogenes of the cell adhesion molecules subgroup of the CEA family on chromosome 19. [provided by RefSeq, Apr 2014] (NCBI Entrez Gene Database, 4680)

Genes (8):
CEACAM5, CEACAM8, NKX2-1, CEACAM1, CEACAM3, MIR29A, SMAD3, CEACAM6
